GO0034115 negative regulation of heterotypic cell cell adhesion
Homo sapiens, miEAA, miRWalk GO mature

microRNAs (17):
hsa-miR-103a-3p, hsa-miR-107, hsa-miR-10b-5p, hsa-miR-124-3p, hsa-miR-125b-5p, hsa-miR-128-3p, hsa-miR-130a-3p, hsa-miR-135b-5p, hsa-miR-137-3p, hsa-miR-143-3p, hsa-miR-145-5p, hsa-miR-214-3p, hsa-miR-25-3p, hsa-miR-296-3p, hsa-miR-30b-5p, hsa-miR-335-5p, hsa-miR-744-5p
